# regulation of Ral protein signal transduction

Organism: Homo sapiens
Source: Gene Ontology annotations
Aspect: biological process
Evidence codes: IBA biological aspect of ancestor; IDA direct assay

Any process that modulates the frequency, rate or extent of Ral protein signal transduction.

Genes annotated directly (2):
- RALGPS1 (Ral GEF with PH domain and SH3 binding motif 1): involved in, IDA PMID:10747847; IBA
- RALGPS2 (Ral GEF with PH domain and SH3 binding motif 2): involved in, IBA

Identifier: GO:0032485
Parent terms: is a regulation of small GTPase mediated signal transduction
Regulates: regulates Ral protein signal transduction
